Organism: Mus musculus
Source: Gene Ontology annotations
Aspect: biological process
Evidence codes: ISO sequence orthology

Genes annotated directly (1):
- Crhbp (corticotropin releasing hormone binding protein): involved in, ISO

GO term: negative regulation of corticotropin-releasing hormone receptor activity
Any process that stops, prevents or reduces the frequency, rate or extent of corticotropin-releasing hormone receptor activity.
Identifier: GO:1900011
Synonyms: down regulation of adrenocorticotropin-releasing hormone receptor activity; down regulation of corticotropin-releasing factor receptor activity; down regulation of CRF receptor activity; down regulation of CRH receptor activity; negative regulation of adrenocorticotropin-releasing hormone receptor activity; negative regulation of corticotropin-releasing factor receptor activity
Parent terms: is a negative regulation of signal transduction; is a negative regulation of signaling receptor activity
